Organism: Homo sapiens
Source: Harmonizome dataset HMDB Metabolites of Enzymes
Set type: metabolite
Association: protein-metabolite associations by manual literature curation
Measurement: association by literature curation

Genes (34):
CPT2, APOA4, PNPLA3, CD36, MOGAT3, CPT1A, DGAT1, CEL, PNPLA4, MTTP, PNLIP, LIPG, CETP, LIPA, APOE, MOGAT1, PLB1, CPT1B, MGLL, DGAT2, LIPC, SLC27A1, LPL, P4HB, PNLIPRP1,
APOB, APOA5, PNLIPRP2, LIPE, APOA1, LIPF, MOGAT2, CES1, APOC3

Gene list: TG(18:1(11Z)/20:2n6/22:1(13Z))
Link: http://www.hmdb.ca/metabolites/HMDB49433
